HP_DYSPLASTIC_TESTIS
Homo sapiens, MSigDB 2026.2.Hs, Human Phenotype Ontology

Dysplastic testis. A descriptive term denoting a developmental anomaly of the male gonad characterized by architectural disorganization of the testicular parenchyma, which may include irregular or poorly formed seminiferous tubules, a thinned tunica albuginea, and increased or fibrotic interstitial tissue. Macroscopically, the testis may range from near-normal in size and appearance to a small, firm, or streak-like structure. [PMID:27469328]

Exact source: HP:0008733

Members (13):
- NR0B1 (nuclear receptor subfamily 0 group B member 1)
- MAP3K1 (mitogen-activated protein kinase kinase kinase 1)
- NR5A1 (nuclear receptor subfamily 5 group A member 1)
- WT1 (WT1 transcription factor)
- TSPYL1 (TSPY like 1)
- DMRT1 (doublesex and mab-3 related transcription factor 1)
- CBX2 (chromobox 2)
- DHH (desert hedgehog signaling molecule)
- SOX9 (SRY-box transcription factor 9)
- ARX (aristaless related homeobox)
- SRY (sex determining region Y)
- GATA4 (GATA binding protein 4)
- DHX37 (DEAH-box helicase 37)
